Organism: Drosophila melanogaster
Source: Alliance of Genome Resources disease annotations
Evidence codes: IEA electronic annotation

Associated genes (1):
- Cap-D3 (Chromosome associated protein D3): implicated via orthology, IEA based on NCAPD3 (Hsa)

Disease: primary autosomal recessive microcephaly 22
A primary autosomal recessive microcephaly that has material basis in homozygous or compound heterozygous mutation in the NCAPD3 gene on chromosome 11q25.
Identifier: DOID:0051033
Synonyms: MCPH22
Parent terms: is a autosomal recessive primary microcephaly
